# photosensitive trichothiodystrophy

Organism: Rattus norvegicus
Source: Rat Genome Database disease ontology annotations
Evidence codes: ISO sequence orthology; ISS sequence or structural similarity

A trichothiodystrophy characterized by skin that is extremely sensitive to ultraviolet (UV) rays from sunlight.

Genes annotated directly (1):
- Ercc2 (ERCC excision repair 2, TFIIH core complex helicase subunit): ISO from ClinVar PMID:11335038; ISS from MouseDO

Further genes annotated to more specific terms (4):
Cirop, Ercc3, Gtf2h5, Mplkip

Identifier: DOID:2960
Synonyms: photosensitive trichothiodystrophies; sulfur-deficient brittle hair syndrome; Tay syndrome; trichothiodystrophy with congenital ichthyosis; trichothiodystrophy with sun sensitivity; TTD-P
Parent terms: is a trichothiodystrophy; is a photosensitivity disease
Child terms with annotated genes: photosensitive trichothiodystrophy 2 (1); photosensitive trichothiodystrophy 3 (1); photosensitive trichothiodystrophy 1 (4)
